# LRR domain binding

Organism: Xenopus tropicalis
Source: Gene Ontology annotations
Aspect: molecular function
Evidence codes: ISS sequence or structural similarity

Binding to a LRR domain (leucine rich repeats) of a protein.

Genes annotated directly (1):
- lrrfip2 (leucine rich repeat (in FLII) interacting protein 2): enables, ISS

Identifier: GO:0030275
Parent terms: is a protein domain specific binding
